Organism: Rattus norvegicus
Source: Alliance of Genome Resources disease annotations
Evidence codes: IEA electronic annotation

Associated genes (5):
- Sgk1 (serum/glucocorticoid regulated kinase 1): marker via orthology, IEA based on SGK1 (Hsa)
- Lhcgr (luteinizing hormone/choriogonadotropin receptor): marker via orthology, IEA based on LHCGR (Hsa)
- Xpc (XPC complex subunit, DNA damage recognition and repair factor): implicated via orthology, IEA based on XPC (Hsa)
- Cdkn1a (cyclin-dependent kinase inhibitor 1A): marker via orthology, IEA based on CDKN1A (Hsa)
- Tp53 (tumor protein p53): marker via orthology, IEA based on TP53 (Hsa)

Further genes annotated to more specific terms (3):
Pole, Bsg, Brca2

Disease: serous cystadenocarcinoma
A cystadenocarcinoma that derives from epithelial cells originating in glandular tissue forming serous lesions.
Identifier: DOID:3114
Synonyms: serous adenocarcinoma; serous carcinoma; serous cystadenocarcinomas; serous papillary cystadenocarcinoma ovary
Parent terms: is a cystadenocarcinoma
Child terms with annotated genes: ovary serous adenocarcinoma (2); endometrial serous adenocarcinoma (2)
